# regulation of natural killer cell mediated immunity

Organism: Rattus norvegicus
Source: Gene Ontology annotations
Aspect: biological process
Evidence codes: ISO sequence orthology

Any process that modulates the frequency, rate, or extent of natural killer cell mediated immunity.

Genes annotated directly (1):
- RT1-A2 (RT1 class Ia, locus A2): involved in, ISO

Further genes annotated to more specific terms (71):
- RT1-CE5 (RT1 class I, locus CE5)
- RT1-CE16 (RT1 class I, locus CE16)
- Tigit (T cell immunoreceptor with Ig and ITIM domains)
- Raet1d (retinoic acid early transcript delta)
- Gfer (growth factor, augmenter of liver regeneration)
- Havcr2 (hepatitis A virus cellular receptor 2)
- Il12b (interleukin 12B)
- Il18rap (interleukin 18 receptor accessory protein)
- Klrc2 (killer cell lectin like receptor C2)
- Inpp5d (inositol polyphosphate-5-phosphatase D)
- Klri2 (killer cell lectin-like receptor family I member 2)
- Lgals5 (galectin 5)
- Clnk (cytokine-dependent hematopoietic cell linker)
- Sh2d1b2 (SH2 domain containing 1B2)
- Ap1g1 (adaptor related protein complex 1 subunit gamma 1)
- Arrb2 (arrestin, beta 2)
- Calhm6 (calcium homeostasis modulator family member 6)
- Cd96 (CD96 molecule)
- Tap1 (transporter 1, ATP binding cassette subfamily B member)
- Il12a (interleukin 12A)
- Rasgrp4 (RAS guanyl releasing protein 4)
- Crk (CRK proto-oncogene, adaptor protein)
- Tgfb1 (transforming growth factor, beta 1)
- Crtam (cytotoxic and regulatory T cell molecule)
- Klre1 (killer cell lectin like receptor E1)
- Raet1ll1 (retinoic acid early transcript 1L like 1)
- Bid (BH3 interacting domain death agonist)
- RT1-A1 (RT1 class Ia, locus A1)
- Clec2d (C-type lectin domain family 2, member D)
- Mill1 (MHC I like leukocyte 1)
- Lamp1 (lysosome associated membrane protein 1)
- Serpinb3a (serpin family B member 3A)
- Lep (leptin)
- Ly49s3 (Ly-49 stimulatory receptor 3)
- Ceacam1 (CEA cell adhesion molecule 1)
- Grb2 (growth factor receptor bound protein 2)
- Klri1 (killer cell lectin-like receptor family I member 1)
- Klrb1a (killer cell lectin like receptor subfamily B member 1A)
- Stat5a (signal transducer and activator of transcription 5A)
- Raet1l (retinoic acid early transcript 1L)
- LOC120098769 (retinoic acid early-inducible protein 1-gamma-like)
- Slamf6 (SLAM family member 6)
- Lag3 (lymphocyte activating 3)
- Nectin4 (nectin cell adhesion molecule 4)
- Il21 (interleukin 21)
- Cd226 (CD226 molecule)
- Klrd1 (killer cell lectin like receptor D1)
- RT1-M3-1 (RT1 class Ib, locus M3, gene 1)
- Rasgrp1 (RAS guanyl releasing protein 1)
- Cadm1 (cell adhesion molecule 1)
- Pik3c3 (phosphatidylinositol 3-kinase, catalytic subunit type 3)
- Dpp4 (dipeptidylpeptidase 4)
- Klrh1 (killer cell lectin-like receptor subfamily H, member 1)
- Pvr (PVR cell adhesion molecule)
- Gimap5 (GTPase, IMAP family member 5)
- Serpinb9 (serpin family B member 9)
- Stat5b (signal transducer and activator of transcription 5B)
- Cd160 (CD160 molecule)
- Tap2 (transporter 2, ATP binding cassette subfamily B member)
- Sh2d1a (SH2 domain containing 1A)
- Ncr3 (natural cytotoxicity triggering receptor 3)
- Klrb1 (killer cell lectin-like receptor subfamily B member 1)
- Clec12b (C-type lectin domain family 12, member B)
- Pik3r6 (phosphoinositide-3-kinase, regulatory subunit 6)
- Nectin2 (nectin cell adhesion molecule 2)
- Igf2 (insulin-like growth factor 2)
- Klrb1f (killer cell lectin-like receptor subfamily B member 1F)
- Klrc1 (killer cell lectin like receptor C1)
- Klrk1 (killer cell lectin like receptor K1)
- Vav1 (vav guanine nucleotide exchange factor 1)
- Klrb1b (killer cell lectin-like receptor subfamily B member 1B)

Identifier: GO:0002715
Synonyms: regulation of NK cell mediated immunity
Parent terms: is a regulation of lymphocyte mediated immunity; is a regulation of innate immune response
Regulates: regulates natural killer cell mediated immunity
Child terms with annotated genes: negative regulation of natural killer cell mediated immunity (32); positive regulation of natural killer cell mediated immunity (43); regulation of natural killer cell cytokine production (10); regulation of natural killer cell mediated immune response to tumor cell (15); regulation of natural killer cell mediated cytotoxicity (67)
